# GO0042312 regulation of vasodilation

Organism: Homo sapiens
Source: miEAA, miRWalk GO mature

microRNAs (7):
hsa-miR-124-3p hsa-miR-155-5p hsa-miR-26b-5p hsa-miR-320a-3p hsa-miR-335-5p hsa-miR-375-3p hsa-miR-802
